# endoplasmic reticulum membrane

Organism: Macaca mulatta
Source: Gene Ontology annotations
Aspect: cellular component
Evidence codes: IBA biological aspect of ancestor; IEA electronic annotation; ISS sequence or structural similarity

The lipid bilayer surrounding the endoplasmic reticulum.

Genes annotated directly (21):
- BAX (BCL2 associated X, apoptosis regulator): located in, ISS
- CANX (calnexin): located in, IEA; ISS | is active in, IBA
- CDS1 (CDP-diacylglycerol synthase 1): located in, IEA; ISS | is active in, IBA
- CYP17A1 (cytochrome P450 family 17 subfamily A member 1): located in, IEA; ISS | is active in, IEA
- DGAT1 (diacylglycerol O-acyltransferase 1): is active in, IBA; IEA | located in, IEA
- ELOVL4 (ELOVL fatty acid elongase 4): located in, IEA; ISS | is active in, IBA
- ELOVL5 (ELOVL fatty acid elongase 5): located in, IEA | is active in, IEA; IBA
- GNAI3 (G protein subunit alpha i3): colocalizes with, IEA
- HPN (hepsin): located in, ISS; IEA
- LMAN1 (lectin, mannose binding 1): is active in, IBA; IEA
- MOXD1 (monooxygenase DBH like 1): located in, IEA | part of, IEA
- PCYT1A (phosphate cytidylyltransferase 1A, choline): is active in, IEA | located in, IEA
- POFUT2 (protein O-fucosyltransferase 2): is active in, IEA | located in, IEA
- RFT1 (RFT1 glycolipid translocator homolog): is active in, IBA; IEA | located in, IEA
- SC5D (sterol-C5-desaturase): is active in, IBA; IEA
- SLC37A4 (solute carrier family 37 member 4): is active in, IEA; IBA
- STARD3 (StAR related lipid transfer domain containing 3): colocalizes with, IBA; IEA
- STARD3NL (STARD3 N-terminal like): colocalizes with, IBA; IEA
- TM7SF2 (transmembrane 7 superfamily member 2): is active in, IBA; IEA | located in, IEA
- TMEM94 (transmembrane protein 94): is active in, IEA; IBA
- TYRO3 (TYRO3 protein tyrosine kinase): located in, ISS

Genes annotated directly: located in, IEA (560):
LOC114675575, LOC720405, CYB5R3, LRRC8E, SEC22A, PIGQ, LRRC8C, TMX3, EDEM1, FLVCR2, PGAP1, CYP26B1, TMEM170A, SEC63, CREB3L4, OSBPL5, HACL2, SEC24D, TMEM67, HSD3B2, SEC61B, LRRK2, KDELR2, PGRMC1, TMEM39B,
SLC17A3, PIGX, SHISA5, STX17, PIGS, GORASP2, MMP23, MX1, A0A5F8AJ51, CYP2C9, ITPR3, PIGK, PDZD8, XBP1, DPM2, FKBP8, PRSS53, STIMATE, SEC16A, LOC678691, ABCB6, POFUT4, VMP1, MFSD2A, CYP2D6,
SEC61A1, RNF185, PANX3, REEP5, ATF6, CYP2C93, PIGC, SERP1, SPTLC3, LDAF1, TAPBPL, ATP10A, CYP4A45, ELOVL1, ATP2A1, DUOXA2, SDR16C5, EMC7, PPP1R15A, SLC8A3, BNIP1, VPS13C, ICMT, MARCHF5, GABARAPL2,
FADS3, FMO5, LOC697670, CYP4A11, ATP10B, ZDHHC2, SLC16A11, PITPNB, CDC50B, NEU4, BSG, PIGF, LPCAT1, CYB5R5, CLSTN2, OSBPL7, SRI, ATL1, ZFYVE27, PNLDC1, MGST1, SPPL2C, TMEM38B, ACSL6, SLC35B1,
LOC709234, DNAJC14, MGST2, SEZ6L2, EMC10, LNPK, RAB2B, ATG9A, PNPLA7, SRD5A1, GSG1, SREBF2, VMA12, LOC719317, HSD17B7, FICD, LOC696079, CYP1D1, RPE65, SPCS3, SERP2, UGT2B33, BOK, MLEC, EMC1,
MOSPD2, PI4K2B, DIPK1C, ATP6AP2, EXTL2, OSBP, PLPBP, ANKS4B, SEC11A, GRAMD4, CYP7B1, ZW10, NOX4, F6Z1B3, SEC61A2, SSR1, KCNK12, FLRT1, CYP2S1, HMOX1, ABCD1, EIF5A2, TRIM59, TMED9, OSBPL3,
SELENOS, ALG1, RAB21, SSR4, HSD3B1, DEGS2, EPM2A, PIGA, CERS5, GRIN2B, TMEM86A, SYVN1, EMC2, LPCAT3, ARMC10, CYP2R1, ERMP1, CYP3A5, CYP2A24, LOC709132, LCLAT1, PLD3, CREB3L2, APOO, SGPL1,
ANKLE2, RNF26, CYP3A4, SPTLC2, NECAB3, PML, RNF5, MED8, UGT2A3, TM4SF20, TAP1, PNPLA6, CLPTM1L, ERGIC3, PARP16, USE1, CARD19, TMED6, LIMK2, SRD5A2, SELENOI, CREB3L1, MAMU-DOB, PSEN2, RAB44,
SLC36A2, STT3A, AHRR, UGT1A1, TRPM7, PTDSS2, CHRM3, SERAC1, ARL6IP5, SEC11C, CLSTN1, HM13, OCA2, SEZ6L, LMF2, TAP2, AGPAT3, USP19, FZD6, MARCHF2, DAD1, CD74, MAN2B1, POMT2, EMC6,
CDKAL1, GPER1, SPTSSA, PEMT, TAPBP, SEC24B, SPINK5, PEX16, PANX2, LRIT3, CERS6, SREBF1, ALG2, RHEB, IHH, ALG10, PLN, LRBA, CYP4F11, NOTCH4, EMC4, PANX1, CYP2C8, MMGT1, CYP2A29,
TICAM2, TMED1, PTGES, LMBRD1, CD4, CYP4F8, LCTL, UBAC2, SLC10A7, CYP4X1, ALOX5AP, GPAA1, GET1, PLD1, FLRT2, G6PC2, PTGS2, PLOD2, SEC24A, ATG2A, ORMDL2, ATP2A3, ACSL5, TMCO4, ACSL1,
RASGRP1, ERAP1, CYP39A1, PMEL, SURF4, EMC9, FA2H, TUSC3, TREX1, DLG1, G6PC3, AGPAT4, LTC4S, CYP26A1, MAPKAP1, ABCD4, DMPK, CISD2, OTOF, DEGS1, NOTCH2, TMEM14A, GUCY2C, TLR3, STT3B,
VKORC1L1, ALG14, PLD4, ATP11C, FLRT3, TMEM151A, DPAGT1, TRIM13, PSEN1, SERINC1, KCNK16, AMFR, POFUT3, RDH10, ERN2, EMC8, ERG28, CAMK2B, MRAP, UGT2B9*2, NAT8, ABCB9, UNC93B1, SACM1L, TMED2,
EMC3, RNF43, A0A5F8AIJ6, VKORC1, YIPF5, ORMDL3, UBA5, PIGU, VCP, DHCR24, UBQLN4, LPGAT1, MCTP1, UCHL1, PIGW, ATL3, AGPAT5, CYB5R2, RNF13, PSMB8, KLHL41, CYP2G2, CYBC1, PIGM, KDELR1,
ATL2, UBXN4, UBXN8, VRK2, KRTCAP2, CYP1A2, SSR2, CYP3A7, WDR83OS, DIO1, CALU, CYP7A1, UBE2J2, OSBPL8, ALDH3A2, CLSTN3, TMEM214, MYORG, POMK, DUOXA1, TMX1, CYP2U1, PIGL, GPAT3, TLR9,
DIPK1A, SEC61G, ORMDL1, PLOD3, TRAF3IP3, EPHX1, ASPH, RETREG3, NFE2L1, OST4, MIER2, SEC22C, CYP8B1, LRRC59, SEC31B, DISP3, TMEM98, GUCY2D, LMBR1L, BFAR, A0A1D5Q1A9, SLMAP, SHH, MAGT1, ATF6B,
CYP2F1, MR1, ERN1, BET1, OSTC, TMED7, CLN3, TMEM35A, CAMLG, RAB2A, SEC24C, NRROS, STIM1, PTDSS1, FMO1, PPP6R1, ABCC12, ATP10D, TEX2, DHH, TMED4, RAB10, POMGNT2, MTDH, TBXAS1,
OSBPL6, PDCD6, CYP2E1, P4HTM, SPTSSB, PLPP6, RHBDD1, LRRC8D, PTGFRN, DST, MTOR, MOSPD1, CYP2C76, ZNRF4, PYURF, TMED3, CFDP1, CYP46A1, ATP11A, BECN1, DDRGK1, SEC23A, SSR3, SPCS1, SAR1A,
PTGS1, PLPP3, MBLAC2, CYP2J2, RPN2, LSS, SEC23B, ANXA7, TMEM174, VAMP7, CYP2C18, PIGH, CYP4B1, HAS2, DDOST, CYP4V2, TMX4, RPN1, CERS3, ZFYVE1, MRAP2, HSPA5, CYP2A23, CERS4, A0A5F7ZNA4,
KDELR3, PSKH1, PKD2, RAB18, HSD3B7, CAMK2G, NOTCH3, EXT2, MBTPS1, EIF5A, EXTL1, SIGMAR1, LRAT, SPCS2, CYP1B1, TMED10, FMO4, SEC16B, ATG2B, HSP90B1, CAMK2D, LOC718510, ANKRD13C, SAR1B, PNPLA8,
ZDHHC4, CREB3L3, LOC114675607, LOC707684, RIC3, G6PC1, STIM2, LOC699789, PLPP2, CYP2C19, SARNP, KTN1, SORL1, GBA2, EIF2AK3, SORT1, STX18, ERAP2, EXTL3, KLHL14, TMED5, SEC31A, CLCN4, DNAJC1, MAN1B1,
AQP11, ALG13, GPX8, POR, CYP2A26, SRPRB, RNF139, CYP3A43, TMEM33, DIPK1B, LPCAT2, CYP2B6, MEST, NOTCH1, CAMK2A, CYP51A1, ERGIC2, CERS2, LBR, EXT1, GRM6, REEP6, TECR, TMEM147, A0A5F7ZH34,
VPS13A, RSAD2, FMO2, GPSM1, PTGIS, CREB3, TMPRSS3, ATP2A2, CYB5R1, STBD1

Genes annotated directly: located in, IEA; ISS (7):
- EGFR (epidermal growth factor receptor)
- TAAR1 (trace amine associated receptor 1)
- LOC678688 (cytochrome P450 family 2 subfamily E member 1)
- CFTR (CF transmembrane conductance regulator)
- CYP1A1 (cytochrome P450 family 1 subfamily A member 1)
- FMO3 (flavin containing dimethylaniline monoxygenase 3)
- DRD1 (dopamine receptor D1)

Genes annotated directly: located in, IEA | is active in, IEA (21):
- ALG3 (ALG3 alpha-1,3- mannosyltransferase)
- ARV1 (ARV1 homolog, fatty acid homeostasis modulator)
- B3GLCT (beta 3-glucosyltransferase)
- BCL2 (BCL2 apoptosis regulator)
- CIDEB (cell death inducing DFFA like effector b)
- CYP21A2 (cytochrome P450 family 21 subfamily A member 2)
- DHDDS (dehydrodolichyl diphosphate synthase subunit)
- FADS1 (fatty acid desaturase 1)
- FADS2 (fatty acid desaturase 2)
- GGCX (gamma-glutamyl carboxylase)
- HSD17B12 (hydroxysteroid 17-beta dehydrogenase 12)
- INSIG1 (insulin induced gene 1)
- INSIG2 (insulin induced gene 2)
- NSDHL (NAD(P) dependent 3-beta-hydroxysteroid dehydrogenase NSDHL)
- POMT1 (protein O-mannosyltransferase 1)
- RNF170 (ring finger protein 170)
- SQLE (squalene epoxidase)
- SRD5A3 (steroid 5 alpha-reductase 3)
- TAB1 (TGF-beta activated kinase 1 (MAP3K7) binding protein 1)
- UBE2J1 (ubiquitin conjugating enzyme E2 J1)
- ZDHHC9 (zinc finger DHHC-type palmitoyltransferase 9)

Genes annotated directly: located in, IEA | is active in, IBA (58):
FDFT1, RTN3, GRAMD1A, MYRF, TMCO1, VAPA, REEP2, GRAMD2A, RTN4, REEP3, SARAF, VMA21, SLC27A4, BSCL2, MARCHF6, RETSAT, ABHD12, SLC27A2, DNAJB14, VAPB, CYB5A, ATP13A1, TMTC2, RHBDF2, DNAJC18,
RTN2, DNAJB12, HACD3, TMEM41B, ESYT2, ERLIN2, NCLN, PGAP2, PIGN, ALG9, ESYT1, GRAMD1B, ITPR1, DERL1, PIGG, SCD, DERL2, RETREG1, ERO1A, CLGN, RRBP1, SEL1L, PIGO, RTN1, SLC37A2,
ITPR2, MIA3, ALG12, HACD2, PIGZ, RCE1, ALG5, BCAP29

Genes annotated directly: is active in, IBA | located in, IEA (117):
- SOAT2 (sterol O-acyltransferase 2)
- HSD11B1 (hydroxysteroid 11-beta dehydrogenase 1)
- CDS2 (CDP-diacylglycerol synthase 2)
- SOAT1 (sterol O-acyltransferase 1)
- TM6SF2 (transmembrane 6 superfamily member 2)
- ZMPSTE24 (zinc metallopeptidase STE24)
- CLCC1 (chloride channel CLIC like 1)
- CYB561D2 (cytochrome b561 family member D2)
- HMGCR (3-hydroxy-3-methylglutaryl-CoA reductase)
- SLC35G1 (solute carrier family 35 member G1)
- LMAN2 (lectin, mannose binding 2)
- RNF180 (ring finger protein 180)
- ERO1B (endoplasmic reticulum oxidoreductase 1 beta)
- SELENOK (selenoprotein K)
- ERLIN1 (ER lipid raft associated 1)
- XK (X-linked Kx blood group antigen, Kell and VPS13A binding protein)
- SAMD8 (sterile alpha motif domain containing 8)
- GHITM (growth hormone inducible transmembrane protein)
- DHCR7 (7-dehydrocholesterol reductase)
- DNAJC16 (DnaJ heat shock protein family (Hsp40) member C16)
- DCSTAMP (dendrocyte expressed seven transmembrane protein)
- ACER3 (alkaline ceramidase 3)
- STING1 (stimulator of interferon response cGAMP interactor 1)
- SEC22B (SEC22 homolog B, vesicle trafficking protein)
- ELOVL7 (ELOVL fatty acid elongase 7)
- YIF1A (Yip1 interacting factor homolog A, membrane trafficking protein)
- IER3IP1 (immediate early response 3 interacting protein 1)
- DGAT2L6 (diacylglycerol O-acyltransferase 2 like 6)
- DHRS7 (dehydrogenase/reductase 7)
- AWAT2 (acyl-CoA wax alcohol acyltransferase 2)
- LOC720399
- MIA2 (MIA SH3 domain ER export factor 2)
- TMBIM6 (transmembrane BAX inhibitor motif containing 6)
- RNF186 (ring finger protein 186)
- HSD17B2 (hydroxysteroid 17-beta dehydrogenase 2)
- RDH11 (retinol dehydrogenase 11)
- UFL1 (UFM1 specific ligase 1)
- SGPP1 (sphingosine-1-phosphate phosphatase 1)
- ALG6 (ALG6 alpha-1,3-glucosyltransferase)
- SLC27A5 (solute carrier family 27 member 5)
- IRAG2 (inositol 1,4,5-triphosphate receptor associated 2)
- GDPD3 (glycerophosphodiester phosphodiesterase domain containing 3)
- SGPP2 (sphingosine-1-phosphate phosphatase 2)
- YIF1B (Yip1 interacting factor homolog B, membrane trafficking protein)
- WFS1 (wolframin ER transmembrane glycoprotein)
- MOGAT1 (monoacylglycerol O-acyltransferase 1)
- DGAT2 (diacylglycerol O-acyltransferase 2)
- AUP1 (AUP1 lipid droplet regulating VLDL assembly factor)
- SVIP (small VCP interacting protein)
- TMEM208 (transmembrane protein 208)
- MOGAT2 (monoacylglycerol O-acyltransferase 2)
- PIGB (phosphatidylinositol glycan anchor biosynthesis class B)
- TRAM1 (translocation associated membrane protein 1)
- DOLK (dolichol kinase)
- ELOVL2 (ELOVL fatty acid elongase 2)
- BCAP31 (B cell receptor associated protein 31)
- SELENOT (selenoprotein T)
- XXYLT1 (xyloside xylosyltransferase 1)
- TMEM39A (transmembrane protein 39A)
- MOGAT3 (monoacylglycerol O-acyltransferase 3)
- HPD (4-hydroxyphenylpyruvate dioxygenase)
- SCD5 (stearoyl-CoA desaturase 5)
- TMEM213 (transmembrane protein 213)
- LOC714226 (BOS complex subunit NOMO1)
- SLC33A1 (solute carrier family 33 member 1)
- TMEM43 (transmembrane protein 43)
- REEP4 (receptor accessory protein 4)
- SLC37A3 (solute carrier family 37 member 3)
- CCDC47 (coiled-coil domain containing 47)
- SLC39A13 (solute carrier family 39 member 13)
- JPH2 (junctophilin 2)
- JPH3 (junctophilin 3)
- HACD4 (3-hydroxyacyl-CoA dehydratase 4)
- TMX2 (thioredoxin related transmembrane protein 2)
- RNF183 (ring finger protein 183)
- JPH4 (junctophilin 4)
- ESYT3 (extended synaptotagmin 3)
- CYP4F22 (cytochrome P450 family 4 subfamily F member 22)
- SLC51A (solute carrier family 51 member A)
- LMAN2L (lectin, mannose binding 2 like)
- TBC1D20 (TBC1 domain family member 20)
- LRIT1 (leucine rich repeat, Ig-like and transmembrane domains 1)
- HACD1 (3-hydroxyacyl-CoA dehydratase 1)
- GRAMD1C (GRAM domain containing 1C)
- ERGIC1 (endoplasmic reticulum-golgi intermediate compartment 1)
- JAGN1 (jagunal homolog 1)
- LMF1 (lipase maturation factor 1)
- FITM2 (fat storage inducing transmembrane protein 2)
- DOLPP1 (dolichyldiphosphatase 1)
- DPM1 (dolichyl-phosphate mannosyltransferase subunit 1, catalytic)
- DPY19L3 (dpy-19 like C-mannosyltransferase 3)
- ELOVL6 (ELOVL fatty acid elongase 6)
- HERPUD1 (homocysteine inducible ER protein with ubiquitin like domain 1)
- GOSR2 (golgi SNAP receptor complex member 2)
- RDH5 (retinol dehydrogenase 5)
- ERP44 (endoplasmic reticulum protein 44)
- AADAC (arylacetamide deacetylase)
- A0A5F8AG07
- SRPRA (SRP receptor subunit alpha)
- DHRS9 (dehydrogenase/reductase 9)
- NUS1 (NUS1 dehydrodolichyl diphosphate synthase subunit)
- A0A5F7ZAC5
- RHBDF1 (rhomboid 5 homolog 1)
- SCAP (SREBF chaperone)
- FITM1 (fat storage inducing transmembrane protein 1)
- ELOVL3 (ELOVL fatty acid elongase 3)
- AWAT1 (acyl-CoA wax alcohol acyltransferase 1)
- PIGV (phosphatidylinositol glycan anchor biosynthesis class V)
- TMEM178A (transmembrane protein 178A)
- MOGS (mannosyl-oligosaccharide glucosidase)
- MLANA (melan-A)
- SLC39A7 (solute carrier family 39 member 7)
- CPT1C (carnitine palmitoyltransferase 1C)
- TMBIM4 (transmembrane BAX inhibitor motif containing 4)
- JPH1 (junctophilin 1)
- PREB (prolactin regulatory element binding)
- DERL3 (derlin 3)

Genes annotated directly: located in, IEA | is active in, IBA; IEA (5):
- ALG11 (ALG11 alpha-1,2-mannosyltransferase)
- ALG8 (ALG8 alpha-1,3-glucosyltransferase)
- AGMO (alkylglycerol monooxygenase)
- SEC62 (SEC62 homolog, preprotein translocation factor)
- CEPT1 (choline/ethanolamine phosphotransferase 1)

Genes annotated directly: is active in, IBA (66):
- A0A1D5QR40
- A0A1D5RAZ7
- A0A1D5RL51
- A0A5F7ZGV6
- A0A5F7ZN59
- A0A5F8AQM4
- ABHD12B (abhydrolase domain containing 12B)
- ATP13A4 (ATPase 13A4)
- BNIP3 (BCL2 interacting protein 3)
- CALR (calreticulin)
- CALR3 (calreticulin 3)
- CH25H (cholesterol 25-hydroxylase)
- CHPT1 (choline phosphotransferase 1)
- CKAP4 (cytoskeleton associated protein 4)
- CNIH4 (cornichon family AMPA receptor auxiliary protein 4)
- CYB561D1 (cytochrome b561 family member D1)
- DNAJC25 (DnaJ heat shock protein family (Hsp40) member C25)
- DPY19L4 (dpy-19 like 4)
- ERMARD (ER membrane associated RNA degradation)
- F6VJJ8
- FAIM2 (Fas apoptotic inhibitory molecule 2)
- FAXDC2 (fatty acid hydroxylase domain containing 2)
- FMN1 (formin 1)
- FMN2 (formin 2)
- GDPD1 (glycerophosphodiester phosphodiesterase domain containing 1)
- GPR89A (G protein-coupled receptor 89A)
- KDSR (3-ketodihydrosphingosine reductase)
- LMAN1L (lectin, mannose binding 1 like)
- LOC114669760
- LOC114669859
- LOC114675523
- LOC114677063 (cTAGE family member 8-like)
- LOC706599 (cTAGE family member 2-like)
- LOC708234
- LOC713332 (ADP-ribosylation factor-like protein 6-interacting protein 1)
- LOC722798
- LPIN2 (lipin 2)
- MSMO1 (methylsterol monooxygenase 1)
- MYRFL (myelin regulatory factor like)
- RDH12 (retinol dehydrogenase 12)
- REEP1 (receptor accessory protein 1)
- RETREG2 (reticulophagy regulator family member 2)
- RHBDD2 (rhomboid domain containing 2)
- RNF121 (ring finger protein 121)
- RNF175 (ring finger protein 175)
- SEL1L2 (SEL1L2 adaptor subunit of ERAD E3 ubiquitin ligase)
- SGMS1 (sphingomyelin synthase 1)
- SGMS2 (sphingomyelin synthase 2)
- SLC27A1 (solute carrier family 27 member 1)
- SLC27A3 (solute carrier family 27 member 3)
- SLC27A6 (solute carrier family 27 member 6)
- SLC35B2 (solute carrier family 35 member B2)
- SLC35B3 (solute carrier family 35 member B3)
- SLC35B4 (solute carrier family 35 member B4)
- SLC37A1 (solute carrier family 37 member 1)
- SLC71A2 (solute carrier family 71 member 2)
- TAPT1 (transmembrane anterior posterior transformation 1)
- TEX261 (testis expressed 261)
- TMBIM1 (transmembrane BAX inhibitor motif containing 1)
- TMEM258 (transmembrane protein 258)
- TRAM1L1 (translocation associated membrane protein 1 like 1)
- TRAM2 (translocation associated membrane protein 2)
- UBE2V1 (ubiquitin conjugating enzyme E2 V1)
- VTI1A (vesicle transport through interaction with t-SNAREs 1A)
- VTI1B (vesicle transport through interaction with t-SNAREs 1B)
- WASL (WASP like actin nucleation promoting factor)

Genes annotated directly: is active in, IEA (13):
AGPAT2 CDK5RAP3 FRRS1L HHAT HSD17B3 MRLN RNF144A SIK2 SLC26A9 TMEM260 TMEM68 UBIAD1 UXS1

Further genes annotated to more specific terms (79):
SRL, UGT3A1, FAM8A1, UBA1, KIF17, MAP3K5, LOC715737, PIGT, OTULINL, OS9, SPTLC1, UFD1, SPPL2B, LOC106995452, FTCD, EPM2AIP1, PI4KB, CASQ1, LOC100426197, F6TSW2, LOC715641, TTYH1, PIK3R1, A0A5F8AGU7, TMEM97,
A0A5F8APL3, MAMU-I, NOS1, ZC3H12A, FAF1, F6ZX97, RYR2, LOC723473, TMEM38A, FKBP1A, FKBP1B, LOC714964, TRAF2, A0A5F8A6E2, LOC106996081, LOC719702, SPPL2A, LOC721575, LOC694372, NAPEPLD, NPLOC4, LOC720351, SUCO, PLOD1, LOC722711,
MAMU-AG, RYR3, FAF2, MAMU-B, SPPL3, CERS1, MACO1, MAMU-E, UBXN7, LOC106994601, PTPN1, LOC720132, HAS3, MAMU-F, H9H2Y6, ERLEC1, LOC720309, MAMU-B18, SYNE2, RNF125, UBXN1, B2M, RYR1, MAMU-A, DHRS7C,
MAMU-A3, UGT3A2, AQP8, LOC106996676

Identifier: GO:0005789
Synonyms: ER membrane
Parent terms: is a organelle membrane; part of nuclear outer membrane-endoplasmic reticulum membrane network; part of endoplasmic reticulum subcompartment
Child terms with annotated genes: glycosylphosphatidylinositol-N-acetylglucosaminyltransferase (GPI-GnT) complex (4); ER ubiquitin ligase complex (7); signal peptidase complex (7); oligosaccharyltransferase complex (13); fatty acid elongase complex (2); rough endoplasmic reticulum membrane (17); smooth endoplasmic reticulum membrane (5); dolichyl-phosphate-mannose-protein mannosyltransferase complex (2); SREBP-SCAP-Insig complex (3); sarcoplasmic reticulum membrane (28); VCP-NPL4-UFD1 AAA ATPase complex (9); Derlin-1-VIMP complex (1); Derlin-1 retrotranslocation complex (7); extrinsic component of endoplasmic reticulum membrane (1); GPI-anchor transamidase complex (5); MHC class I peptide loading complex (6); UDP-N-acetylglucosamine transferase complex (6); EMC complex (10); lumenal side of endoplasmic reticulum membrane (33); cytoplasmic side of endoplasmic reticulum membrane (29); endoplasmic reticulum tubular network membrane (5); perinuclear endoplasmic reticulum membrane (4); IRE1-TRAF2-ASK1 complex (4)
